Organism: Homo sapiens
Source: GenCC gene-disease validity submissions

Genes (1):
- ATP7A (ATPase copper transporting alpha): definitive (x-linked, Ambry Genetics); definitive (x-linked, ClinGen) PMID:7977350 PMID:8981948; strong (x-linked, Labcorp Genetics (formerly Invitae)) PMID:11241493 PMID:19194885; supportive (x-linked, Orphanet) PMID:20301586; 3 more

Disease: Menkes disease
Identifier: MONDO:0010651
